Organism: Homo sapiens
Source: DGIdb

Targets (6):
- DNMT1 (DNA methyltransferase 1): DTC
- GMNN (geminin DNA replication inhibitor): DTC
- SMAD2 (SMAD family member 2): DTC
- SMAD3 (SMAD family member 3): DTC
- TLR9 (toll like receptor 9): DTC
- USP1 (ubiquitin specific peptidase 1): DTC

Compound: DEMETHOXYCURCUMIN
